microRNA set: Drug metabolism - cytochrome P450
Species: Rattus norvegicus
Database: miEAA, KEGG mature

microRNAs (6):
rno-miR-34a-5p rno-miR-132-3p rno-miR-290 rno-miR-212-3p rno-miR-93-5p rno-miR-292-5p
